Organism: Homo sapiens
Source: Harmonizome dataset COMPARTMENTS Text-mining Protein Localization Evidence Scores
Set type: cellular component
Association: protein-cellular component associations from automated text-mining of biomedical literature
Measurement: association by text-mining

Genes (13):
- ITCH (itchy E3 ubiquitin protein ligase)
- FICD (FIC domain protein adenylyltransferase)
- ITM2B (integral membrane protein 2B)
- SERPINB3 (serpin family B member 3)
- DHX9 (DExH-box helicase 9)
- SETD2 (SET domain containing 2, histone lysine methyltransferase)
- FES (FES proto-oncogene, tyrosine kinase)
- FDX1 (ferredoxin 1)
- CDSN (corneodesmosin)
- DECR1 (2,4-dienoyl-CoA reductase 1)
- NDUFA1 (NADH:ubiquinone oxidoreductase subunit A1)
- CYP2B6 (cytochrome P450 family 2 subfamily B member 6)
- PDGFB (platelet derived growth factor subunit B)

Gene list: nitrogenase complex
An enzyme complex composed of two proteins, dinitrogenase and nitrogenase reductase; dinitrogenase is tetrameric with an alpha2-beta2 structure and nitrogenase reductase is a homodimer, and both are associated with metal ions, which differ between species. Both proteins are required for the enzyme activity of the complex, the formation of oxidized ferredoxin and ammonia from reduced ferredoxin and nitrogen. (Gene Ontology, GO_0016610)
